# Embryonal rhabdomyosarcoma ORPHA:99757

Organism: Homo sapiens
Source: Enrichr library Orphanet Augmented 2021
Set type: genes associated with a disease
Resource: http://www.orphadata.org/

Genes (101):
- ABCD1 (ATP binding cassette subfamily D member 1)
- ACAA1 (acetyl-CoA acyltransferase 1)
- ADCK5 (aarF domain containing kinase 5)
- ADGRE5 (adhesion G protein-coupled receptor E5)
- AGPAT2 (1-acylglycerol-3-phosphate O-acyltransferase 2)
- ALDH3B1 (aldehyde dehydrogenase 3 family member B1)
- ANXA11 (annexin A11)
- AP5Z1 (adaptor related protein complex 5 subunit zeta 1)
- ARPC1B (actin related protein 2/3 complex subunit 1B)
- ARRDC1 (arrestin domain containing 1)
- ARSA (arylsulfatase A)
- ASL (argininosuccinate lyase)
- BCL3 (BCL3 transcription coactivator)
- BLVRB (biliverdin reductase B)
- BRI3 (brain protein I3)
- CIB1 (calcium and integrin binding 1)
- CIMAP1B (ciliary microtubule associated protein 1B)
- CLN3 (CLN3 lysosomal/endosomal transmembrane protein, battenin)
- CORO1B (coronin 1B)
- CTDSP1 (CTD small phosphatase 1)
- CTSA (cathepsin A)
- CTSD (cathepsin D)
- CYB561D2 (cytochrome b561 family member D2)
- DGAT1 (diacylglycerol O-acyltransferase 1)
- DHRS1 (dehydrogenase/reductase 1)
- DTX2 (deltex E3 ubiquitin ligase 2)
- ETHE1 (ETHE1 persulfide dioxygenase)
- FAM174C (family with sequence similarity 174 member C)
- FBXL8 (F-box and leucine rich repeat protein 8)
- GALK1 (galactokinase 1)
- GALNS (galactosamine (N-acetyl)-6-sulfatase)
- GMPPA (GDP-mannose pyrophosphorylase A)
- GPR108 (G protein-coupled receptor 108)
- GRN (granulin precursor)
- GSDMD (gasdermin D)
- GSTK1 (glutathione S-transferase kappa 1)
- HS1BP3 (HCLS1 binding protein 3)
- IFI35 (interferon induced protein 35)
- IKBKG (inhibitor of nuclear factor kappa B kinase regulatory subunit gamma)
- IRF3 (interferon regulatory factor 3)
- KIAA2013 (KIAA2013)
- LMAN2 (lectin, mannose binding 2)
- LMNTD2 (lamin tail domain containing 2)
- LRP10 (LDL receptor related protein 10)
- MAP2K3 (mitogen-activated protein kinase kinase 3)
- MAP3K11 (mitogen-activated protein kinase kinase kinase 11)
- MCRIP2 (MAPK regulated corepressor interacting protein 2)
- MGAT1 (alpha-1,3-mannosyl-glycoprotein 2-beta-N-acetylglucosaminyltransferase)
- MROH6 (maestro heat like repeat family member 6)
- MSRB1 (methionine sulfoxide reductase B1)
- MVP (major vault protein)
- NAPRT (nicotinate phosphoribosyltransferase)
- NINJ1 (ninjurin 1)
- NUDT22 (nudix hydrolase 22)
- OCEL1 (occludin/ELL domain containing 1)
- ORAI3 (ORAI calcium release-activated calcium modulator 3)
- PARP10 (poly(ADP-ribose) polymerase family member 10)
- PGAP6 (post-GPI attachment to proteins 6)
- PGLS (6-phosphogluconolactonase)
- PNPLA2 (patatin like domain 2, triacylglycerol lipase)
- POLD4 (DNA polymerase delta 4, accessory subunit)
- POR (cytochrome p450 oxidoreductase)
- PRR13 (proline rich 13)
- PRSS36 (serine protease 36)
- RAB43 (RAB43, member RAS oncogene family)
- RASSF7 (Ras association domain family member 7)
- RBCK1 (RANBP2-type and C3HC4-type zinc finger containing 1)
- RHBDF2 (rhomboid 5 homolog 2)
- RNH1 (ribonuclease/angiogenin inhibitor 1)
- RNPEPL1 (arginyl aminopeptidase like 1)
- SCAMP2 (secretory carrier membrane protein 2)
- SCO2 (synthesis of cytochrome C oxidase 2)
- SECTM1 (secreted and transmembrane 1)
- SHKBP1 (SH3KBP1 binding protein 1)
- SIGIRR (single Ig and TIR domain containing)
- SIRT7 (sirtuin 7)
- SLC35C1 (solute carrier family 35 member C1)
- SLC35H1 (solute carrier family 35 member H1)
- SLC38A10 (solute carrier family 38 member 10)
- SLC67A1 (solute carrier family 67 member 1)
- SLC67A1-AS (SLC67A1 antisense RNA)
- SLC8B1 (solute carrier family 8 member B1)
- SSH3 (slingshot protein phosphatase 3)
- STXBP2 (syntaxin binding protein 2)
- SYNGR2 (synaptogyrin 2)
- TAPBP (TAP binding protein)
- TCIRG1 (T cell immune regulator 1, ATPase H+ transporting V0 subunit a3)
- TICAM1 (TIR domain containing adaptor molecule 1)
- TKFC (triokinase and FMN cyclase)
- TMEM120A (transmembrane protein 120A)
- TMEM179B (transmembrane protein 179B)
- TNFRSF1A (TNF receptor superfamily member 1A)
- TRADD (TNFRSF1A associated via death domain)
- TSPO (translocator protein)
- TYMP (thymidine phosphorylase)
- UNC93B1 (unc-93B1 regulator of TLR signaling)
- VASP (vasodilator stimulated phosphoprotein)
- ZBTB7B (zinc finger and BTB domain containing 7B)
- ZC3H12A (zinc finger CCCH-type containing 12A)
- ZDHHC12 (zDHHC palmitoyltransferase 12)
- ZNF524 (zinc finger protein 524)
